# regulation of phenotypic switching

Organism: Mus musculus
Source: Gene Ontology annotations
Aspect: biological process
Evidence codes: IGI genetic interaction

Any process that modulates the frequency, rate or extent of phenotypic switching.

Genes annotated directly (1):
- Myocd (myocardin): involved in, IGI with RNAcentral:URS0000527F89_10090 PMID:19578358

Further genes annotated to more specific terms (3):
Sod2, Dnmt1, Fgf9

Identifier: GO:1900239
Parent terms: is a regulation of cellular process
Regulates: regulates phenotypic switching
Child terms with annotated genes: negative regulation of phenotypic switching (2); positive regulation of phenotypic switching (1)
